# Abdominal wall muscle weakness

Organism: Homo sapiens
Source: DisGeNET, all sources
Class: Finding

Score 0.1 to 0.3 (9):
- CAPN3 (calpain 3)
- CYP27B1 (cytochrome P450 family 27 subfamily B member 1)
- FRG1 (FSHD region gene 1)
- GYG1 (glycogenin 1)
- NF1 (neurofibromin 1)
- MAP2K2 (mitogen-activated protein kinase kinase 2)
- PTEN (phosphatase and tensin homolog)
- VDR (vitamin D receptor)
- SMCHD1 (structural maintenance of chromosomes flexible hinge domain containing 1)

UMLS: C4021527
